# SNX21

Organism: Homo sapiens
Source: Enrichr library BioPlex 2017
Set type: proteins that physically interact with the named protein or belong to its complex
Resource: http://bioplex.hms.harvard.edu/

Genes (30):
- MCM8 (minichromosome maintenance 8 homologous recombination repair factor)
- BBS9 (Bardet-Biedl syndrome 9)
- AMD1 (adenosylmethionine decarboxylase 1)
- TUBB7P (tubulin beta 7 pseudogene)
- ATG2B (autophagy related 2B)
- TUBA4A (tubulin alpha 4a)
- POLR1G (RNA polymerase I subunit G)
- MKS1 (MKS transition zone complex subunit 1)
- FAM91A1 (family with sequence similarity 91 member A1)
- DDX11 (DEAD/H-box helicase 11)
- MARCKSL1 (MARCKS like 1)
- MADD (MAP kinase activating death domain)
- OCRL (OCRL inositol polyphosphate-5-phosphatase)
- HEATR6 (HEAT repeat containing 6)
- ANAPC5 (anaphase promoting complex subunit 5)
- ZNG1A (Zn regulated GTPase metalloprotein activator 1A)
- SLC4A7 (solute carrier family 4 member 7)
- TRIM65 (tripartite motif containing 65)
- TUBA1A (tubulin alpha 1a)
- POLE2 (DNA polymerase epsilon 2, accessory subunit)
- HTT (huntingtin)
- PMS1 (PMS1 homolog 1, mismatch repair system component)
- POLA2 (DNA polymerase alpha 2, accessory subunit)
- FAAP100 (FA core complex associated protein 100)
- POLR1A (RNA polymerase I subunit A)
- EME1 (essential meiotic structure-specific endonuclease 1)
- EIF2A (eukaryotic translation initiation factor 2A)
- MELK (maternal embryonic leucine zipper kinase)
- TUBB3 (tubulin beta 3 class III)
- VPS13B (vacuolar protein sorting 13 homolog B)
